GO term: protein localization to mitochondrion
Species: Xenopus laevis
Database: Gene Ontology annotations
Description: A process in which a protein is transported to, or maintained in, a location within the mitochondrion.
Identifier: GO:0070585
Synonyms: protein localisation in mitochondrion; protein localization in mitochondrion
Parent terms: is a protein localization to organelle
Child terms with annotated genes: protein import into mitochondrial matrix (11)
Aspect: biological process
Evidence codes: IEA electronic annotation; ISS sequence or structural similarity

Genes annotated directly (3):
- immp2l.L (inner mitochondrial membrane peptidase subunit 2 L homeolog): acts upstream of or within, IEA
- mff.S (mitochondrial fission factor S homeolog): acts upstream of or within, ISS
- mff.L (mitochondrial fission factor L homeolog): acts upstream of or within, ISS

Further genes annotated to more specific terms (11):
pam16.S, timm44.S, tomm20.S, tomm40.S, timm21.S, timm21.L, tomm40.L, pam16.L, timm23.L, tomm7.L, tomm40l.S
